Signature: Lung_Miko09_18genes
Species: Homo sapiens
Database: GeneSigDB
Description: Table 3. Comparison of miRNA relative expression patterns in SCLC and NSCLC
Tissue: Lung
Study organism: Human
Platform: miRNA Array
Source paper: PMID 19895320, Table31

Genes (18):
- MIR106A (microRNA 106a)
- MIR126 (microRNA 126)
- MIR128-1 (microRNA 128-1)
- MIR143 (microRNA 143)
- MIR145 (microRNA 145)
- MIR150 (microRNA 150)
- MIR155 (microRNA 155)
- MIR17 (microRNA 17)
- MIR200C (microRNA 200c)
- MIR223 (microRNA 223)
- MIR224 (microRNA 224)
- MIR25 (microRNA 25)
- MIR29A (microRNA 29a)
- MIR33A (microRNA 33a)
- MIR34A (microRNA 34a)
- MIR9-1 (microRNA 9-1)
- MIR95 (microRNA 95)
- MIRLET7A1 (microRNA let-7a-1)
